# proteasomal ubiquitin-independent protein catabolic process

Organism: Aspergillus nidulans FGSC A4
Source: Gene Ontology annotations
Aspect: biological process
Evidence codes: IBA biological aspect of ancestor; IEA electronic annotation

The chemical reactions and pathways resulting in the breakdown of a protein or peptide by hydrolysis of its peptide bonds that is mediated by the proteasome but do not involve ubiquitin.

Genes annotated directly (1):
- ANIA_05607 (proteasome activator BLM10): involved in, IBA

Genes annotated directly: involved in, IEA (13):
ANIA_05793 pre1 pre2 pre3 pre4 pre5 pre6 pre8 pre9 prs2 pup1 pup2 pup3

Identifier: GO:0010499
Parent terms: is a proteasomal protein catabolic process
